Disease: mitochondrial DNA depletion syndrome 1
Species: Homo sapiens
Database: Alliance of Genome Resources disease annotations
Description: A mitochondrial DNA depletion syndrome that is characterized by onset between the second and fifth decades of life of ptosis, progressive external ophthalmoplegia, gastrointestinal dysmotility, cachexia, diffuse leukoencephalopathy, peripheral neuropathy, and mitochondrial dysfunction, and has material basis in homozygous or compound heterozygous mutation in the nuclear-encoded thymidine phosphorylase gene (TYMP) on chromosome 22q13.
Identifier: DOID:0080119
Synonyms: mitochondrial DNA depletion syndrome 1 (MNGIE type); MITOCHONDRIAL NEUROGASTROINTESTINAL ENCEPHALOMYOPATHY; mitochondrial neurogastrointestinal encephalopathy syndrome, TYMP-related; MNGIE, TYMP-related; MTDPS1
Parent terms: is a autosomal recessive disease; is a Mitochondrial DNA Depletion Syndrome, MNGIE Type
Evidence codes: IAGP association of genotype and phenotype; IEA electronic annotation

Associated genes (1):
- TYMP (thymidine phosphorylase): implicated via orthology, IEA based on Tymp (Mmu) | implicated, IAGP
